Organism: Homo sapiens
Source: Probes & Drugs

Targets (43):
- ADORA3 (adenosine A3 receptor): biochemical pActivity 4.75
- ADRA1A (adrenoceptor alpha 1A): biochemical pActivity 5.58
- ADRA1B (adrenoceptor alpha 1B): agonist; biochemical pActivity 6.5; cellular pActivity 7.12
- ADRA1D (adrenoceptor alpha 1D): agonist, antagonist; biochemical pActivity 7.2; cellular pActivity 6.5
- ADRA2A (adrenoceptor alpha 2A): agonist; biochemical pActivity 7.4; cellular pActivity 7.08
- ADRA2B (adrenoceptor alpha 2B): agonist; biochemical pActivity 6.3; cellular pActivity 6.23
- ADRA2C (adrenoceptor alpha 2C): agonist; biochemical pActivity 5.8; cellular pActivity 6.03
- ADRB1 (adrenoceptor beta 1): agonist; biochemical pActivity 6.0; cellular pActivity 6.54
- ADRB2 (adrenoceptor beta 2): agonist; biochemical pActivity 6.2; cellular pActivity 6.55
- ADRB3 (adrenoceptor beta 3): biochemical pActivity 4.54; cellular pActivity 6.64
- ALDH1A1 (aldehyde dehydrogenase 1 family member A1): biochemical pActivity 4.85
- ALOX15 (arachidonate 15-lipoxygenase): biochemical pActivity 5.48
- BLM (BLM RecQ like helicase): biochemical pActivity 4.65
- CA1 (carbonic anhydrase 1): activator
- CHRM1 (cholinergic receptor muscarinic 1): biochemical pActivity 4.55
- CYP1A2 (cytochrome P450 family 1 subfamily A member 2): biochemical pActivity 4.75
- CYP2D6 (cytochrome P450 family 2 subfamily D member 6 (gene/pseudogene)): biochemical pActivity 4.4
- CYP3A4 (cytochrome P450 family 3 subfamily A member 4): biochemical pActivity 4.5
- DRD1 (dopamine receptor D1): cellular pActivity 5.88
- DRD2 (dopamine receptor D2): cellular pActivity 6.04
- DRD3 (dopamine receptor D3): biochemical pActivity 5.08
- FBXO3 (F-box protein 3): biochemical pActivity 5.0
- FFP: biochemical pActivity 4.31
- GAA (alpha glucosidase): biochemical pActivity 4.4
- HIF1A (hypoxia inducible factor 1 subunit alpha): biochemical pActivity 5.9
- HSD17B10 (hydroxysteroid 17-beta dehydrogenase 10): biochemical pActivity 6.0
- KDM4E (lysine demethylase 4E): biochemical pActivity 4.85
- KMT2A (lysine methyltransferase 2A): biochemical pActivity 4.4
- M18AAP: biochemical pActivity 5.52
- MAPK1 (mitogen-activated protein kinase 1): biochemical pActivity 5.4
- MAPT (microtubule associated protein tau): biochemical pActivity 4.93
- MEN1 (menin 1): biochemical pActivity 4.4
- MTOR (mechanistic target of rapamycin kinase): cellular pActivity 4.61
- NFKB1 (nuclear factor kappa B subunit 1): biochemical pActivity 5.75
- PTGS2 (prostaglandin-endoperoxide synthase 2): biochemical pActivity 5.33
- RECQL (RecQ like helicase): biochemical pActivity 4.75
- RXFP1 (relaxin family peptide receptor 1): biochemical pActivity 4.7
- SLC6A2 (solute carrier family 6 member 2): cellular pActivity 5.4
- TDP1 (tyrosyl-DNA phosphodiesterase 1): biochemical pActivity 5.45
- TGR: biochemical pActivity 4.85
- THPO (thrombopoietin): biochemical pActivity 4.6
- TNF (tumor necrosis factor): agonist, antagonist
- TSHR (thyroid stimulating hormone receptor): biochemical pActivity 4.5

Compound: EPINEPHRINE
